Organism: Homo sapiens
Source: TFLink, small-scale evidence

Targets (60):
- IER2 (immediate early response 2): chromatin immunoprecipitation assay, inferred by curator [DoRothEA, GTRD, ReMap]; PMID 31340985, 19687146, 29126285, 27924024
- TBP (TATA-box binding protein): chromatin immunoprecipitation assay, inferred by curator [DoRothEA, FANTOM4_via_DoRothEA, GTRD, ReMap]; PMID 9880555, 29126285, 31340985, 20211142, 19687146, 27924024 and 1 more
- TLR9 (toll like receptor 9): inferred by curator [DoRothEA, TRRUST]; PMID 31340985, 15294971, 19687146, 29087512
- MMP13 (matrix metallopeptidase 13): inferred by curator [DoRothEA]; PMID 31340985, 19687146
- MDM4 (MDM4 regulator of p53): chromatin immunoprecipitation assay, inferred by curator [DoRothEA, GTRD, ReMap]; PMID 31340985, 19687146, 29126285, 27924024
- EZH2 (enhancer of zeste 2 polycomb repressive complex 2 subunit): inferred by curator [TRRUST]; PMID 22222375, 29087512
- MCL1 (MCL1 apoptosis regulator, BCL2 family member): chromatin immunoprecipitation assay, inferred by curator [DoRothEA, GTRD, HTRI, ReMap, TRED, TRRUST]; PMID 21258408, 29126285, 31340985, 19687146, 9880563, 27924024 and 3 more
- DLGAP3 (DLG associated protein 3): inferred by curator [TRRUST]; PMID 29087512, 19536094
- DAP3 (death associated protein 3): inferred by curator [TRRUST]; PMID 29087512, 19536094
- DNAAF4 (dynein axonemal assembly factor 4): chromatin immunoprecipitation assay, inferred by curator [GTRD, TRED]; PMID 27924024, 17202159
- KCNMA1 (potassium calcium-activated channel subfamily M alpha 1): inferred by curator [TRED]; PMID 17202159
- NR1H2 (nuclear receptor subfamily 1 group H member 2): chromatin immunoprecipitation assay, inferred by curator [DoRothEA, GTRD]; PMID 31340985, 19687146, 27924024
- TNFRSF10B (TNF receptor superfamily member 10b): chromatin immunoprecipitation assay, inferred by curator [GTRD, ReMap, TRRUST]; PMID 21044953, 29087512, 29126285, 27924024
- RUNX2 (RUNX family transcription factor 2): inferred by curator [TFactS_via_DoRothea]; PMID 19017640, 22761861
- PTPRZ1 (protein tyrosine phosphatase receptor type Z1): chromatin immunoprecipitation assay, inferred by curator [HTRI, TRRUST]; PMID 20224786, 29087512, 22900683
- F2 (coagulation factor II, thrombin): inferred by curator [DoRothEA]; PMID 31340985, 19687146
- ACTA1 (actin alpha 1, skeletal muscle): inferred by curator [TRED]; PMID 17202159
- ACTG2 (actin gamma 2, smooth muscle): inferred by curator [TRED]; PMID 17202159
- PLAT (plasminogen activator, tissue type): inferred by curator [TRED]; PMID 17202159
- KCNMB1 (potassium calcium-activated channel subfamily M regulatory beta subunit 1): inferred by curator [TRED]; PMID 17202159
- TNF (tumor necrosis factor): inferred by curator [DoRothEA, TRED]; PMID 31340985, 17202159, 19687146
- CDKN1B (cyclin dependent kinase inhibitor 1B): inferred by curator [DoRothEA]; PMID 31340985, 19687146
- MYLK (myosin light chain kinase): inferred by curator [DoRothEA]; PMID 31340985, 19687146
- PDGFB (platelet derived growth factor subunit B): inferred by curator [TRED, TRRUST]; PMID 17202159, 29087512, 9690620
- EGR1 (early growth response 1): chromatin immunoprecipitation assay, electrophoretic mobility shift assay, inferred by curator [DoRothEA, FANTOM4_via_DoRothEA, GTRD, HTRI, KEGG_via_DoRothEA, ReMap, TRED]; PMID 29126285, 18061571, 27899662, 31340985, 15449318, 20211142 and 5 more
- NR4A1 (nuclear receptor subfamily 4 group A member 1): chromatin immunoprecipitation assay, inferred by curator [DoRothEA, GTRD, ReMap]; PMID 31340985, 19687146, 29126285, 27924024
- ACTG1 (actin gamma 1): chromatin immunoprecipitation assay, inferred by curator [GTRD, TRED]; PMID 27924024, 17202159
- SLC6A4 (solute carrier family 6 member 4): chromatin immunoprecipitation assay, inferred by curator [GTRD, TRED]; PMID 27924024, 17202159
- TAGLN (transgelin): chromatin immunoprecipitation assay, inferred by curator [DoRothEA, ReMap]; PMID 31340985, 19687146, 29126285
- VIL1 (villin 1): inferred by curator [DoRothEA]; PMID 31340985, 19687146
- VAV1 (vav guanine nucleotide exchange factor 1): inferred by curator [TRED]; PMID 17202159
- SRF (serum response factor): chromatin immunoprecipitation assay, inferred by curator [DoRothEA, FANTOM4_via_DoRothEA, GTRD, ReMap, TRED, TRRUST]; PMID 29126285, 31340985, 20211142, 19687146, 27924024, 17202159 and 2 more
- LY96 (lymphocyte antigen 96): inferred by curator [DoRothEA]; PMID 31340985, 19687146
- PSEN1 (presenilin 1): chromatin immunoprecipitation assay, inferred by curator [DoRothEA, ReMap, TRED, TRRUST]; PMID 29126285, 31340985, 12750007, 19687146, 17202159, 29087512
- FOSL1 (FOS like 1, AP-1 transcription factor subunit): chromatin immunoprecipitation assay, inferred by curator [DoRothEA, FANTOM4_via_DoRothEA, GTRD, ReMap, TRRUST]; PMID 29126285, 31340985, 20211142, 19687146, 27924024, 15806162 and 1 more
- CCN5 (cellular communication network factor 5): inferred by curator [TRRUST]; PMID 29087512, 16740701
- PRKCI (protein kinase C iota): chromatin immunoprecipitation assay, inferred by curator [ReMap, TRED]; PMID 29126285, 17202159
- ERBB2 (erb-b2 receptor tyrosine kinase 2): chromatin immunoprecipitation assay, inferred by curator [GTRD, ReMap, TRED, TRRUST]; PMID 7914192, 29126285, 27924024, 17202159, 29087512
- SIN3A (SIN3 transcription regulator family member A): inferred by curator [TRED]; PMID 17202159
- TWF2 (twinfilin actin binding protein 2): inferred by curator [TRED]; PMID 17202159
- DDIT4 (DNA damage inducible transcript 4): chromatin immunoprecipitation assay, inferred by curator [DoRothEA, ReMap]; PMID 31340985, 19687146, 29126285
- JUNB (JunB proto-oncogene, AP-1 transcription factor subunit): chromatin immunoprecipitation assay, inferred by curator [DoRothEA, GTRD, ReMap]; PMID 31340985, 19687146, 29126285, 27924024
- MECOM (MDS1 and EVI1 complex locus): inferred by curator [TRRUST]; PMID 29087512, 22689058
- ZNF823 (zinc finger protein 823): inferred by curator [TRRUST]; PMID 29087512, 22433566
- MAPK3 (mitogen-activated protein kinase 3): inferred by curator [TRED]; PMID 17202159
- PRL (prolactin): inferred by curator [TRED]; PMID 17202159
- MUC4 (mucin 4, cell surface associated): inferred by curator [TRRUST]; PMID 19757157, 29087512
- CCT8 (chaperonin containing TCP1 subunit 8): chromatin immunoprecipitation assay, inferred by curator [ReMap, TRED]; PMID 29126285, 17202159
- MAPK1 (mitogen-activated protein kinase 1): chromatin immunoprecipitation assay, inferred by curator [ReMap, TRED]; PMID 29126285, 17202159
- CA9 (carbonic anhydrase 9): inferred by curator [TRED]; PMID 17202159
- EIF2AK1 (eukaryotic translation initiation factor 2 alpha kinase 1): chromatin immunoprecipitation assay, inferred by curator [GTRD, ReMap, TRRUST]; PMID 19133234, 29087512, 29126285, 27924024
- SLU7 (spliceosome associated SLU7): chromatin immunoprecipitation assay, inferred by curator [DoRothEA, GTRD]; PMID 31340985, 19687146, 27924024
- ZFP36 (ZFP36 zinc finger CCCH-type): chromatin immunoprecipitation assay, inferred by curator [GTRD, ReMap, TRRUST]; PMID 29087512, 29126285, 27924024, 22433566
- CITED2 (Cbp/p300 interacting transactivator with ED-rich tail 2): chromatin immunoprecipitation assay, inferred by curator [DoRothEA, ReMap, TRRUST]; PMID 29126285, 16740701, 31340985, 19687146, 29087512
- FOS (Fos proto-oncogene, AP-1 transcription factor subunit): chromatin immunoprecipitation assay, inferred by curator [DoRothEA, FANTOM4_via_DoRothEA, GTRD, KEGG_via_DoRothEA, ReMap, TRED, TRRUST]; PMID 29126285, 27899662, 31340985, 12242287, 27924024, 15607527 and 13 more
- SKP2 (S-phase kinase associated protein 2): chromatin immunoprecipitation assay, inferred by curator [GTRD, ReMap, TRRUST]; PMID 16969077, 29087512, 29126285, 27924024
- FUT4 (fucosyltransferase 4): inferred by curator [DoRothEA, TRED, TRRUST]; PMID 11006292, 31340985, 19687146, 17202159, 29087512
- SOD1 (superoxide dismutase 1): inferred by curator [DoRothEA]; PMID 31340985, 19687146
- ACTA2 (actin alpha 2, smooth muscle): inferred by curator [DoRothEA, TRED]; PMID 31340985, 17202159, 19687146
- PRKCA (protein kinase C alpha): chromatin immunoprecipitation assay, inferred by curator [DoRothEA, ReMap]; PMID 31340985, 19687146, 29126285

Transcription factor: ELK1 (ETS transcription factor ELK1)
